Organism: Arabidopsis thaliana
Source: Gene Ontology annotations
Aspect: biological process
Evidence codes: IBA biological aspect of ancestor

Genes annotated directly (2):
- AT5G14580 (polyribonucleotide nucleotidyltransferase): involved in, IBA
- RIF10 (polyribonucleotide nucleotidyltransferase): involved in, IBA

GO term: mitochondrial mRNA catabolic process
The chemical reactions and pathways resulting in the breakdown of mRNA transcribed from the mitochondrial genome and occurring in the mitochondrion.
Identifier: GO:0000958
Parent terms: is a mitochondrial RNA catabolic process; is a mRNA catabolic process
